Organism: Sus scrofa
Source: Gene Ontology annotations
Aspect: biological process
Evidence codes: IEA electronic annotation; ISS sequence or structural similarity

Genes annotated directly (2):
- HSPA1B (heat shock protein family A (Hsp70) member 1B): involved in, ISS
- HSPA1A (heat shock protein family A (Hsp70) member 1A): involved in, ISS

Genes annotated directly: involved in, IEA (4):
CKAP5, DCTN1, MECP2, GIT1

GO term: positive regulation of microtubule nucleation
Any process that increases the rate, frequency or extent of microtubule nucleation. Microtubule nucleation is the 'de novo' formation of a microtubule, in which tubulin heterodimers form metastable oligomeric aggregates, some of which go on to support formation of a complete microtubule. Microtubule nucleation usually occurs from a specific site within a cell.
Identifier: GO:0090063
Parent terms: is a regulation of microtubule nucleation; is a positive regulation of microtubule polymerization
Regulates: positively regulates microtubule nucleation
